Organism: Rattus norvegicus
Source: Rat Genome Database disease ontology annotations
Evidence codes: ISO sequence orthology

Genes annotated directly (1):
- Snf8 (SNF8 subunit of ESCRT-II): ISO from ClinVar; ISO from OMIM

Disease: developmental and epileptic encephalopathy 115
A developmental and epileptic encephalopathy that is characterized by severe developmental delay and epileptic encephalopathy, massive reduction of white matter, hypo-/aplasia of the corpus callosum, neurodevelopmental arrest, and early death and that has material basis in homozygous or compound heterozygous mutation in the SNF8 gene on chromosome 17q21.
Identifier: DOID:0051087
Synonyms: DEE115
Parent terms: is a autosomal recessive disease; is a developmental and epileptic encephalopathy
